Organism: Homo sapiens
Source: DisGeNET, all sources
Class: Disease or Syndrome

Score 0.3 or more (11):
- DPYD (dihydropyrimidine dehydrogenase)
- ERF (ETS2 repressor factor)
- GRIN2A (glutamate ionotropic receptor NMDA type subunit 2A)
- KCNA2 (potassium voltage-gated channel subfamily A member 2)
- PTEN (phosphatase and tensin homolog)
- NRXN1 (neurexin 1)
- SETBP1 (SET binding protein 1)
- CNTNAP2 (contactin associated protein 2)
- BCL11A (BCL11 transcription factor A)
- SHANK3 (SH3 and multiple ankyrin repeat domains 3)
- FOXP2 (forkhead box P2)

Disease: Auditory Processing Disorder, Central
UMLS: C0751257
